turnover
Homo sapiens, Harmonizome dataset GeneRIF Biological Term Annotations

Set type: biological term
Association: gene-biological term associations from literature-supported statements describing functions of genes
Measurement: association by literature curation

Genes (511):
ABCG2, ACAD9, ACAN, ACE, ACP5, ACTA1, ACTN3, ADAM17, ADAMTS1, ADAMTS10, ADAMTS4, ADAMTS5, ADIPOQ, ADRB2, AGXT, AHSG, AKT1, ALAD, ALOX12, ALPL, ANAPC1, ANAPC15, ANXA2, APC, APLN,
APOE, APP, APPL1, AR, ARF6, ARG1, ARHGAP26, ARHGEF2, ARHGEF7, ARIH2, ARMS2, ARRB1, ARRB2, ASB2, ATAT1, ATF3, ATM, ATP2A1, ATXN3, AURKB, B3GAT1, BACH1, BAD, BAG1, BBC3,
BCL2L10, BCL2L11, BCL3, BCO1, BDNF, BECN1, BGLAP, BIRC5, BMI1, BNIP3, BTRC, CANX, CAP1, CAPN1, CAPN2, CASP3, CASP7, CAT, CBS, CCDC22, CCL2, CCL7, CCND1, CCNE1, CD28,
CD44, CD55, CD7, CD74, CD81, CD9, CDC20, CDC25A, CDH1, CDH5, CDK5, CDK5R1, CDK8, CDKN1A, CDKN1B, CDKN2A, CEBPB, CFL1, CFLAR, CFTR, CHEK1, CHEK2, CHMP4A, CHMP4B, CKM,
CKS1B, CLASP1, CLASP2, CLN3, CLN6, COL1A1, COMT, CORO1A, CORO1B, CP, CREB1, CRH, CRK, CRYAB, CSF2, CSNK2B, CTNNB1, CTSD, CUL1, CUL4A, CUL7, CYBA, CYP19A1, CYP24A1, CYP2C8,
CYP46A1, CYP7A1, DAOA, DCAF1, DDB1, DDR1, DDR2, DICER1, DIO2, DKK1, DNAJB6, DNAJB9, DNAJC10, DNMT1, DOCK1, DTL, DTNBP1, DYRK1B, EDEM1, EEF2K, EGF, EGFR, EHD2, ELAVL1, ELMO1,
EP300, EPB41, EPOR, ERBB2, ESR1, ESR2, ETS1, F7, FAP, FASLG, FBLN1, FBN1, FBXL17, FBXL5, FBXO42, FBXW5, FBXW7, FBXW8, FDPS, FERMT1, FGA, FGF10, FGF2, FGF23, FH,
FHOD1, FN1, FOLR1, FOXO1, FZD6, FZD7, GABARAP, GALE, GATA3, GC, GCDH, GCFC2, GDF11, GGT2P, GH1, GHRL, GJA1, GJA3, GLMN, GLRA1, GNAO1, GNAQ, GNAS, GPA33, GRK2,
GSK3B, GSTA1, H1-10, H2AX, HDAC1, HDAC6, HERC2, HGF, HIF1A, HIF1AN, HLCS, HMOX1, HNRNPD, HP, HPD, HPRT1, HPSE, HRAS, HSD11B2, HSF1, HSP90AA1, HSP90AB1, HSPA9, HSPG2, HTT,
IER3, IFNA8, IFNAR1, IFNG, IGF1, IGF1R, IGF2, IGFBP1, IKBKE, IL17A, IL1A, IL1B, IL2RA, IL6, IL7, ILK, IPMK, IREB2, IRF1, IRS2, ITGA5, ITGAL, ITGB1, ITGB2, ITK,
ITLN1, KAT2B, KCNQ1, KCTD6, KEAP1, KIF11, KIF2C, KMT5A, KRAS, LCP1, LDLR, LEP, LEPR, LGALS3, LMNA, LPL, LRRK2, LUM, LY96, MAGEA11, MAML1, MAOA, MAP2K5, MAPK1, MAPK3,
MAPK7, MAPK8, MAPT, MARK2, MASP2, MCL1, MDM2, MDM4, MECP2, MICAL3, MIR126, MIR130A, MIR146A, MIR148A, MIR17, MIR20A, MIR24-1, MMACHC, MMP1, MMP13, MMP14, MMP2, MMP3, MS4A6A, MT-TL1,
MTHFD1, MTHFR, MTHFS, MTOR, MTR, MYC, MYO5A, MYOC, MYOT, NAMPT, NCOA2, NCOA4, NEDD4L, NEDD9, NES, NEWENTRY, NF1, NF2, NFE2, NFE2L2, NFKB1, NFKBIA, NHERF1, NOTCH1, NOX1,
NOX4, NPHS1, NPY, NR3C1, NR3C2, NSUN2, NTHL1, OARD1, OBSCN, OCRL, ODC1, OGG1, OSM, PABPN1, PADI2, PAIP2, PARP1, PCK1, PCNA, PDE4D, PDF, PDLIM4, PEAK1, PEPD, PI4K2A,
PIAS4, PIM1, PIN1, PINK1, PIP5K1A, PLAT, PLG, PLK1, PLSCR1, PML, PNPLA2, POLDIP2, PON1, PPARA, PPARG, PPIA, PRAME, PREP, PRKCA, PRKD2, PRKDC, PRR5L, PSMC5, PSME3, PTCH1,
PTEN, PTGS2, PTH, PTK2, PXN, PYY, RAC1, RACK1, RAD17, RAD51, RAF1, RARA, RASSF2, RB1, RBL2, RBP4, RBX1, RCHY1, RETN, RGS13, RHOBTB3, RHOT1, RHOT2, RHPN2, RLIM,
RNASEL, RNF139, RNF4, RNF5, RO60, ROCK1, ROCK2, RPL11, RPS6KB1, RSPO1, RUNX2, RXRA, SCAP, SDC1, SELP, SERPINE1, SERPINI1, SETD7, SFTPA1, SFTPB, SFTPC, SGK1, SHBG, SHH, SIAH1,
SIAH2, SIK1, SIRT3, SKP2, SLC10A2, SLC12A1, SLC1A1, SLC26A3, SLC38A2, SLC5A1, SLC6A1, SLC6A2, SLC6A4, SLC6A5, SLC6A6, SMAD6, SMURF1, SNAI2, SNAP29, SNF8, SOD1, SOST, SPART, SPATA13, SPOP,
SPPL2A, SREBF2, STAB2, STK3, STK38, STMN1, STX8, SUFU, SUMO1, TBC1D3, TCAP, TFR2, TG, TGFB1, TGFBR2, THPO, TIAM1, TIMP1, TIMP2, TIMP3, TLR4, TNF, TNFRSF11A, TNFRSF11B, TNFRSF13B,
TNFSF11, TOPORS, TOR1A, TP53, TP73, TPH1, TRAF7, TRIM5, TSC2, TSC22D3, UBQLN4, UCHL1, UGT1A1, UHRF1, UNG, USP19, USP4, UTP14A, VAC14, VCAM1, VCL, VDR, VEGFA, VHL, VIM,
VTN, WAS, WWP1, XIAP, XRN1, YWHAG, ZFP36, ZMYM4, ZNRF3, ZNRF4, ZW10
